# immunological synapse

Organism: Mus musculus
Source: Gene Ontology annotations
Aspect: cellular component
Evidence codes: IBA biological aspect of ancestor; IDA direct assay; IEA electronic annotation; ISO sequence orthology; ISS sequence or structural similarity

An area of close contact between a lymphocyte (T-, B-, or natural killer cell) and a target cell formed through the clustering of particular signaling and adhesion molecules and their associated membrane rafts on both the lymphocyte and the target cell and facilitating activation of the lymphocyte, transfer of membrane from the target cell to the lymphocyte, and in some situations killing of the target cell through release of secretory granules and/or death-pathway ligand-receptor interaction.

Genes annotated directly (43):
- Myh9 (myosin, heavy polypeptide 9, non-muscle): located in, IDA (part of CD4-positive, alpha-beta T cell) PMID:15064761; ISO; IEA
- Cd3e (CD3 antigen, epsilon polypeptide): located in, IDA (part of CD4-positive, alpha-beta T cell) PMID:14635057; IDA (part of CD4-positive, alpha-beta T cell) PMID:15064761
- Lgals3 (lectin, galactose binding, soluble 3): is active in, IBA | located in, IDA PMID:19706535; ISO
- Stxbp2 (syntaxin binding protein 2): is active in, IEA; ISO
- Trbv26 (T cell receptor beta, variable 26): located in, IDA (part of T cell) PMID:15128768
- Atp2b1 (ATPase, Ca++ transporting, plasma membrane 1): located in, IDA PMID:28827723
- Itgal (integrin alpha L): located in, IDA (part of CD4-positive, alpha-beta T cell) PMID:15064761
- Dlg1 (discs large MAGUK scaffold protein 1): located in, IDA (part of T cell) PMID:15699074; IEA; ISO
- Socs6 (suppressor of cytokine signaling 6): located in, ISO; IEA
- Lck (lck proto-oncogene, Src family tyrosine kinase): located in, ISO; IEA
- Skap1 (src family associated phosphoprotein 1): located in, IEA; ISO
- Rhoh (ras homolog family member H): located in, IDA PMID:17028588
- Zap70 (zeta-chain (TCR) associated protein kinase): located in, IDA PMID:17028588
- Arhgdia (Rho GDP dissociation inhibitor alpha): located in, IDA (part of T cell) PMID:11728336
- Snap23 (synaptosomal-associated protein 23): is active in, IEA; ISO
- Ptprj (protein tyrosine phosphatase receptor type J): located in, IDA PMID:12913111; IEA; ISO
- Icam1 (intercellular adhesion molecule 1): located in, IDA (part of T-helper 1 cell) PMID:14973438; IDA PMID:27359298
- Scrib (scribbled planar cell polarity): located in, IDA PMID:18329370
- Cacfd1 (calcium channel flower domain containing 1): is active in, IDA PMID:39694922
- Coro1a (coronin, actin binding protein 1A): located in, IDA PMID:18199416; IEA; ISO
- Card11 (caspase recruitment domain family, member 11): located in, IDA PMID:23793062
- Fyb2 (FYN binding protein 2): located in, ISS; ISO
- Crtam (cytotoxic and regulatory T cell molecule): located in, IDA PMID:18329370
- Ezr (ezrin): colocalizes with, IEA; ISO | located in, ISO
- Nedd9 (neural precursor cell expressed, developmentally down-regulated gene 9): located in, IDA PMID:27359298
- Scimp (SLP adaptor and CSK interacting membrane protein): is active in, IBA | located in, IEA; ISS; ISO
- Calhm6 (calcium homeostasis modulator family member 6): located in, IDA PMID:36861806
- Lat (linker for activation of T cells): is active in, IBA | located in, IDA (part of CD4-positive, alpha-beta T cell) PMID:14635057; IEA; ISO
- Il4i1 (interleukin 4 induced 1): located in, ISS; ISO
- Cd28 (CD28 antigen): located in, IDA PMID:23793062
- Vamp8 (vesicle-associated membrane protein 8): is active in, ISO
- Prkar1a (protein kinase, cAMP dependent regulatory, type I, alpha): colocalizes with, IEA; ISO
- Prkcq (protein kinase C, theta): located in, IDA (part of T cell) PMID:11728336; IDA (part of CD4-positive, alpha-beta T cell) PMID:12867038; IDA (part of T cell) PMID:15117976; IDA (part of T-helper 1 cell) PMID:15128768; 1 more
- Bcl10 (B cell leukemia/lymphoma 10): located in, IDA PMID:14724296
- Carmil2 (capping protein regulator and myosin 1 linker 2): located in, IDA PMID:23793062
- Cracr2a (calcium release activated channel regulator 2A): located in, ISO; ISS
- Prf1 (perforin 1 (pore forming protein)): is active in, IDA PMID:8164737
- Stx11 (syntaxin 11): is active in, ISS; ISO
- Nptn (neuroplastin): located in, IDA PMID:28827723
- Vav3 (vav guanine nucleotide exchange factor 3): located in, ISO | part of, IEA
- Havcr2 (hepatitis A virus cellular receptor 2): located in, IDA PMID:24337741
- Cd37 (CD37 antigen): located in, IEA; ISO
- Cd53 (CD53 antigen): located in, IEA; ISO

Genes annotated directly: located in, ISS; IEA; ISO (5):
Snx27, Cd81, Cd6, Alcam, Stoml2

Genes annotated directly: located in, ISO (5):
- Dusp3 (dual specificity phosphatase 3 (vaccinia virus phosphatase VH1-related))
- H2-Eb1 (histocompatibility 2, class II antigen E beta)
- H2-Eb2 (histocompatibility 2, class II antigen E beta2)
- Pdcd6ip (programmed cell death 6 interacting protein)
- Stx7 (syntaxin 7)

Identifier: GO:0001772
Synonyms: supramolecular activation cluster
Parent terms: is a cellular anatomical structure; part of plasma membrane
